# ovary adenocarcinoma

Organism: Danio rerio
Source: Alliance of Genome Resources disease annotations
Evidence codes: IEA electronic annotation

An ovarian carcinoma that derives from epithelial cells of glandular origin.

Associated genes (2):
- ccnd3 (cyclin D3): marker via orthology, IEA based on CCND3 (Hsa)
- cyp24a1 (cytochrome P450 family 24 subfamily A member 1): marker via orthology, IEA based on CYP24A1 (Hsa)

Further genes annotated to more specific terms (2):
- bsg (basigin)
- tp53 (tumor protein p53)

Identifier: DOID:3713
Synonyms: adenocarcinoma of the ovary; ovarian adenoacanthoma; ovarian adenocarcinoma
Parent terms: is a adenocarcinoma; is a ovarian carcinoma
Child terms with annotated genes: ovary serous adenocarcinoma (2)
